glycine:2-oxoglutarate transaminase activity
Mus musculus, Gene Ontology annotations

Catalysis of the reaction: glycine + 2-oxoglutarate = glyoxylate + L-glutamate.

Identifier: GO:0047958
Synonyms: glutamate-glyoxylate transaminase activity; glycine:2-oxoglutarate aminotransferase activity; L-glutamate:glyoxylate aminotransferase activity
Parent terms: is a amino acid transaminase activity
Aspect: molecular function
Evidence codes: IEA electronic annotation; ISO sequence orthology; ISS sequence or structural similarity

Genes annotated directly (1):
- Aadat (aminoadipate aminotransferase): enables, IEA; ISS; ISO
